# mmu-miR-484

Organism: Mus musculus
Source: DIANA-TarBase v9

Targets supported by HITS-CLIP (352):
2510039O18Rik, 9530068E07Rik, Abce1, Abi1, Acadvl, Acbd5, Acvr1b, Adcy7, Adgre1, Agt, Agxt, Ahcyl1, Ahnak, AI182371, Akap10, Akr7a5, Aldh2, Aldh7a1, Ankrd50, Ankrd52, Anxa5, Aox3, Ap1b1, Ap2b1, Apc,
Aplp2, Apob, App, Aqp11, Aqr, Arel1, Arf6, Arglu1, Arhgef12, Arid1a, Arl6ip1, Arrb2, Asph, Atp13a3, Atp9b, Atxn7, Bag6, Bbip1, Bbx, Bcap31, Bcar1, Bclaf1, Birc6, Brd4, Bsg,
Btaf1, C1qc, C3, Calr, Calu, Cant1, Cav2, Cbs, Ccnk, Cd44, Cdk18, Cdkn1b, Cdo1, Cep85, Chd2, Chd9, Chst12, Ckap4, Cldn3, Clip1, Clta, Cltc, Cnbp, Cog7, Col18a1,
Cpb2, Cps1, Cpt2, Cramp1, Crk, Cth, Ctsd, Cul2, Cux1, Cyld, Cyp2j5, Cyp4f14, Dag1, Dbndd2, Dcaf8, Ddx5, Dennd2b, Dhx16, Dipk2a, Dlat, Dlgap4, Dnmbp, Dock6, Dpyd, Dusp1,
Dync1i2, E2f2, Ece1, Ecsit, Egfr, Egr1, Ehd3, Ei24, Epb41, Ets1, Ext2, Fam120b, Fam53c, Fat1, Fbxo11, Flna, Fmo5, Fndc3a, Fndc3b, Fnip2, Foxo3, Fryl, Gadd45a, Gapvd1, Gatb,
Gclc, Glud1, Glul, Gm20547, Gne, Gpcpd1, Gpd2, Gpr84, Gstp3, Gtf2b, H2-D1, H2bc4, Hacl2, Hagh, Hdlbp, Hgsnat, Hmg20a, Hnrnpc, Hrg, Hsp90b1, Hspe1-rs1, Hyou1, Iffo2, Ift20, Igfals,
Il10rb, Inhca, Inpp5d, Irf2bp2, Itga5, Itih3, Itih4, Itpr1, Itprid2, Jade2, Jarid2, Kbtbd2, Kcnj2, Kcnk13, Kif5b, Krt8, Laptm4a, Lonrf1, Lpin2, Lpp, Lrrc58, Mafg, Mafk, Man2a1, Map3k11,
Map3k8, Mapkapk2, Marchf6, Mark4, Mcee, Mcm10, Mef2d, Mia2, Mid1ip1, Mllt10, Mrps27, Msra, Mtarc2, Mtf2, Mtfr1, Mthfr, Mtus1, Mycbp2, Myh9, Myo9b, Natd1, Nav1, Nckap1, Nckap1l, Ncstn,
Ndufs8, Nedd4, Nfe2l1, Nhsl3, Nlrp1b, Nucleolin, Nup98, Nvl, Ogdh, Ogt, P4hb, Pa2g4, Pah, Pald1, Papola, Parp4, Pcna, Pdcd6ip, Pdia3, Pdia4, Perp, Pex6, Phldb1, Phyh, Pi4k2a,
Picalm, Pik3cb, Pip5k1c, Pitpna, Plec, Plekhm1, Plxnd1, Pmpcb, Ppib, Ppm1k, Ppp1ca, Pprc1, Psmc2, Psme4, Ptpa, Ptprd, Ptprf, Pum1, Qki, Rab2a, Rab43, Rab6a, Rabggtb, Rac1, Rad50,
Ranbp2, Rdh11, Retreg1, Rev1, Rev3l, Riox1, Rlim, Rmnd5a, Rnf34, Rprd1b, Rprd2, Rps6ka3, Rps6ka5, Rsbn1l, Sacm1l, Sbno1, Sbno2, Scarb1, Scd1, Scrn2, Sds, Sec16a, Sf3b1, Sf3b2, Sgk1,
Sirpa, Sirt2, Sirt7, Slc11a1, Slc15a3, Slc38a3, Slc38a4, Slc3a2, Slc71a2, Smg1, Sord, Sos1, Specc1l, Spr, Srpra, St3gal5, Stab1, Stam2, Stard3, Supt16, Supt5, Syvn1, Taco1, Tanc2, Tcp1,
Tdo2, Tet2, Tet3, Tex2, Thbd, Thnsl2, Timm44, Tiparp, Tjp1, Tlr9, Tmem161a, Tmem176a, Tmem19, Tmem259, Tnrc18, Tnrc6c, Tns1, Tob1, Tpp2, Trappc6a, Trp53inp2, Ttc39c, Ttc7, Tuba4a, Uba1,
Ubap2l, Ube2q1, Ube2r2, Ube4a, Ube4b, Ufd1, Unc45a, Upp2, Usp10, Usp49, Usp5, Usp8, Vwa8, Wasf2, Washc5, Wdr1, Wdr45, Wwtr1, Ypel2, Ythdf1, Ywhag, Zdhhc16, Zfp367, Zfp871, Zhx3,
Zmiz2, Znfx1

Targets supported by HITS-CLIP, qCLASH (9):
Ctdsp2 Fasn H2-Q10 Hectd1 Mga Notch2 Pgrmc1 Pkd1 Vars1

Targets supported by qCLASH (230):
Ap4e1, mt-Nd6, Nfe2l2, Tars1, Aamp, Ltb, Mllt1, Tkt, Etv3, Rtcb, Grk1, Scd2, Atp2a2, Swi5, Prps1, Pin1, Dis3, Ipo7, Adam10, B4galt5, Itm2c, Eif4g1, Sez6l, Mphosph10, Trip10,
Eif3h, Dnajb12, Atxn1l, Sft2d1, Cdk5rap3, Kbtbd7, Crtc2, Sdc4, Pdap1, Anapc2, Mtmr9, Agap1, Ago2, Icam1, Eri2, Foxe1, Cox6a2, Hnrnpa0, Imp4, Ppp1r12c, Lemd3, Afg2a, Dhrs4, Abcg4, Txnip,
Nbr1, Zic5, Ptpn1, Appbp2, Rnf7, Erlin2, H4c6, Pdzd8, Rnf213, Slc12a6, Hnrnpul1, Myt1, Depdc5, Rpl4, Cxcl1, Tmem245, Cimip5, Ubqln4, Upf1, Rcc2, Afdn, Zmat2, Got2, Lpcat1, Bax,
Hmga2, Tusc2, Kpnb1, Gigyf1, Ciao1, Hdac10, Cmpk1, Sf1, Patl1, Slc27a4, Chpf2, Hspd1, Sri, Chmp1a, Vps26b, Atf5, Midn, Rrm1, Grsf1, Cct3, Gnas, H1f0, E2f1, Etv4, Tnpo1,
Mphosph8, Atl3, Npm1, Eef2, Ddx6, Suz12, Rbm14, Herc2, Ap1g2, Wdr13, Eif3j1, Clic1, Gm20431, Exo1, Kdm7a, Erh, Rps16, Slc16a6, Cntnap1, Hsp90ab1, Ptma, Nktr, Adsl, Dlg1, Irf3,
Phrf1, Exoc4, Smchd1, Ppic, Nucks1, Rapgef2, Pax5, Virma, Nopchap1, Zfp568, Brwd1, Klhl6, Actb, B4galt7, Pou2af1, Kdm5a, Psme2, Clasp2, Rpl10a, Exosc7, Hnrnph1, Srcap, Iws1, Prmt1, Pygb,
Atxn7l3, Cd22, Spib, Chordc1, Mcl1, Snx5, Mzb1, Trp53bp1, Tmem160, Mtdh, Zfp654, Appl2, Ptpn18, 9130401M01Rik, U2af2, Tmem38b, Rpl13a, Tm9sf3, Rasa2, Atp13a2, Trim35, Mon2, Rnf10, Hnrnpul2, Kmt2b,
Snx15, Cad, Rpl18a, Nipsnap1, Ercc1, Rpl37, Lmnb1, Trim25, Cbx6, Six4, Aars1, Bmf, Crebbp, Ctsa, Rad23b, Nudcd3, Rps27a, Eif4a1, Adm, Cdc25b, Diaph2, Htt, Slc7a5, Anp32b, Ptpn11,
Hax1, Fitm2, Gtf2a1, Hibadh, Ttc9c, Eif4ebp2, Ttc39b, Rpl36a, Rps25, Cd81, Napsa, Dnajc7, Fus, Bcl2l11, Eef1g, Os9, Lamtor2, Chka, Clic4, Rfx7, Btg2, Map4k4, Ctnnd2, Trappc1, Mllt6,
Rbm5, Foxo4, Klf11, Naa40, Khsrp
